protein-L-histidine N-tele-methyltransferase activity
Bos taurus, Gene Ontology annotations

Catalysis of the reaction: L-histidyl-[protein] + S-adenosyl-L-methionine = N(tele)-methyl-L-histidyl-[protein] + S-adenosyl-L-homocysteine.

Identifier: GO:0018064
Synonyms: peptidyl-histidine N-methyltransferase activity
Parent terms: is a N-methyltransferase activity; is a protein methyltransferase activity; is a S-adenosylmethionine-dependent methyltransferase activity
Aspect: molecular function
Evidence codes: IBA biological aspect of ancestor; IEA electronic annotation; ISS sequence or structural similarity

Genes annotated directly (2):
- METTL18 (methyltransferase 18, RPL3 N3(tau)-histidine): enables, IEA; ISS; IBA
- SETD3 (SET domain containing 3, actin N3(tau)-histidine methyltransferase): enables, IEA
